# autophagosome assembly

Organism: Nakaseomyces glabratus CBS 138
Source: Gene Ontology annotations
Aspect: biological process
Evidence codes: IEA electronic annotation

The formation of a double membrane-bounded structure, the autophagosome, that occurs when a specialized membrane sac, called the isolation membrane, starts to enclose a portion of the cytoplasm.

Genes annotated directly (1):
- ATG11 (autophagy protein ATG11): acts upstream of or within, IEA

Identifier: GO:0000045
Synonyms: autophagic vacuole assembly; autophagosome biosynthesis; autophagosome formation
Parent terms: is a organelle assembly; is a autophagosome organization
